Human alphaherpesvirus 2: curated Gene Ontology annotations
Source: UniProt-GOA
Evidence codes: ISS sequence or structural similarity

host cell nucleus (cellular component, GO:0042025)
- US1 (E3 ubiquitin ligase ICP22): located in, ISS
